GO0070776 moz morf histone acetyltransferase complex
Homo sapiens, miEAA, miRWalk GO mature

microRNAs (22):
hsa-miR-296-3p hsa-miR-193b-3p hsa-let-7g-5p hsa-miR-26b-5p hsa-miR-331-3p hsa-let-7b-5p hsa-miR-186-5p hsa-miR-497-5p hsa-miR-183-5p hsa-miR-21-5p hsa-miR-877-3p hsa-miR-17-3p hsa-miR-340-5p hsa-miR-1-3p hsa-miR-335-5p hsa-miR-590-3p hsa-miR-1236-3p hsa-miR-18a-3p hsa-miR-10a-5p hsa-miR-155-5p hsa-miR-425-5p hsa-miR-221-3p
